negative regulation of telomere maintenance in response to DNA damage
Macaca mulatta, Gene Ontology annotations

Any process that stops, prevents or reduces the frequency, rate or extent of telomere maintenance in response to DNA damage.

Identifier: GO:1904506
Synonyms: down regulation of DNA damage response, telomere maintenance; down regulation of telomere maintenance in response to DNA damage; down-regulation of DNA damage response, telomere maintenance; down-regulation of telomere maintenance in response to DNA damage; downregulation of DNA damage response, telomere maintenance; downregulation of telomere maintenance in response to DNA damage
Parent terms: is a negative regulation of telomere maintenance; is a negative regulation of response to stimulus; is a regulation of telomere maintenance in response to DNA damage
Regulates: negatively regulates telomere maintenance in response to DNA damage
Child terms with annotated genes: negative regulation of protection from non-homologous end joining at telomere (3)
Aspect: biological process
Evidence codes: IEA electronic annotation

Genes annotated directly (1):
- RTEL1 (regulator of telomere elongation helicase 1): involved in, IEA

Further genes annotated to more specific terms (3):
- ERCC1 (ERCC excision repair 1, endonuclease non-catalytic subunit)
- ERCC4 (ERCC excision repair 4, endonuclease catalytic subunit)
- XRCC1 (X-ray repair cross complementing 1)
